Organism: Caenorhabditis elegans
Source: Alliance of Genome Resources disease annotations
Evidence codes: IEA electronic annotation; ISO sequence orthology

Associated genes (1):
- R11F4.1: implicated via orthology, IEA based on GK (Hsa), Gk (Mmu), Gk1 (Dme), Gk2 (Dme) | implicated, ISO PMID:10767309

Disease: glycerol kinase deficiency
An inherited metabolic disorder characterized_by wide range of phenotypic variability; patients can have severe metabolic and CNS abnormalities, while others possess hyperglycerolemia and glyceroluria with no other apparent phenotype and that has material basis in mutation in the GK gene on chromosome Xp21.
Identifier: DOID:0060363
Synonyms: DEFICIENCY OF GLYCEROL KINASE; GK1 deficiency; GKD; GK deficiency; hyperglycerolemia
Parent terms: is a carbohydrate metabolic disorder
